# GNPDA2

Organism: Homo sapiens
Source: miEAA, miRTarBase mature

microRNAs (4):
hsa-miR-1-3p, hsa-miR-106b-5p, hsa-miR-122-5p, hsa-miR-374a-5p
